Set: Type B Pancreatic Cell Pancreas CL:0000169
Species: Mus musculus
Database: Enrichr library Tabula Muris
Set type: marker genes of a cell type
Resource: https://tabula-muris.ds.czbiohub.org/

Genes (92):
Acot11 Fam151a Tmem215 Galr1 Slc30a8 Slc2a2 Pcsk1 Tmtc3 Insm1 G6pc2 Pitpnm3 Gad1 Chic1 Prlr Glp1r Pfkfb2 Igfals Wfs1 Nkx6-1 Itpkb Slitrk6 Fkbp1b Muc4 Fhdc1 Gpr158
Gjd2 Vil1 Tmprss4 Bmp1 Papss2 Nell1 Ppp1r1a Frzb Zdhhc2 Bace2 Prkca Gpr45 Loxl2 Spc25 Hepacam2 Sdk2 Vdr Ky Pdx1 Il1r1 Sh3pxd2a Tmem163 Defb1 Hapln4 Dennd4c
Atp2a3 Sez6l Prune2 Enho Trpm5 Ucn3 Ntrk2 Emilin1 Ddc Hs3st6 Scg2 Mlxipl Hadh Slc22a23 Entpd3 Spock2 Atp2a2 Chga Rnf182 Slc4a7 Iapp Maob Cox6a2 Mafa Prss53
Galnt14 Klhl32 Ttyh2 Pde5a Kcnip1 Cntfr Insrr Adra2a Sytl4 Gng12 Jakmip1 Phactr1 Scnn1b Cntnap2 Slc24a2 Pclo Rasgrf1
